Organism: Caenorhabditis elegans
Source: WormEnrichr library GO Biological Process GeneRIF
Set type: genes linked to the term through PubMed papers that mention both

Genes (58):
- lin-28 (Protein lin-28)
- ssup-72 (RNA polymerase II subunit A C-terminal domain phosphatase ssup-72)
- cpb-3 (Cytoplasmic polyadenylation element-binding protein 3)
- fog-3 (Anti-proliferative protein domain-containing protein)
- skn-1 (BZIP domain-containing protein;Protein skinhead-1)
- abce-1 (ABC transporter, class E)
- daf-16 (Forkhead box protein O)
- dcr-1 (Death-promoting deoxyribonuclease)
- ddx-23 (putative ATP-dependent RNA helicase DDX23)
- fog-1 (RRM domain-containing protein)
- tdp-1 (Tar DNA-binding protein homolog 1)
- tofu-5 (Twenty One u-rna (21U-RNA) biogenesis Fouled Up)
- wrn-1 (ATP-dependent helicase wrn-1)
- drsh-1 (Ribonuclease 3)
- sig-7 (Peptidyl-prolyl cis-trans isomerase sig-7)
- tofu-6 (Embryonic developmental protein tofu-6)
- ulp-5 (Ubiquitin-like protease family profile domain-containing protein)
- tofu-4 (Twenty One u-rna (21U-RNA) biogenesis Fouled Up)
- hrde-1 (Argonaute protein hrde-1)
- chc-1 (putative clathrin heavy chain 1)
- rpb-2 (DNA-directed RNA polymerase II subunit RPB2)
- cyl-1 (Cyclin L homolog cyl-1)
- rack-1 (Small ribosomal subunit protein RACK1)
- cdk-11.2 (Cyclin-dependent kinase 11.2)
- mbl-1 (Muscleblind-like protein)
- ain-2 (ALG-1)
- mir-35 (ncRNA)
- parn-1 (3'-5' exoribonuclease parn-1)
- prmt-1 (Protein arginine N-methyltransferase 1)
- prmt-5 (Protein arginine N-methyltransferase 5)
- tofu-1 (Schlafen-like protein 1)
- ain-1 (ALG-1 INteracting protein)
- xbp-1 (X-box-binding protein 1)
- ire-1 (Serine/threonine-protein kinase;non-specific serine/threonine protein kinase)
- alg-1 (Protein argonaute-1)
- asm-3 (Putative sphingomyelin phosphodiesterase asm-3;Sphingomyelin phosphodiesterase)
- fib-1 (rRNA 2'-O-methyltransferase fibrillarin)
- exc-7 (RRM domain-containing protein)
- mec-8 (RRM domain-containing protein)
- teg-1 (GYF domain-containing protein)
- riok-1 (Serine/threonine-protein kinase RIO1)
- ccz-1 (Vacuolar fusion protein CCZ1 homolog)
- cdk-11.1 (Cyclin-dependent kinase 11.1)
- let-7 (ncRNA)
- emb-4 (AAA_12 domain-containing protein;DNA2/NAM7 helicase-like C-terminal domain-containing protein;Intron-binding protein aquarius)
- ced-3 (Cell death protein 3 subunit p17)
- smg-8 (Nonsense-mediated mRNA decay factor SMG8)
- cpl-1 (Cathepsin L-like)
- lin-42 (PAS domain-containing protein;Period protein homolog lin-42)
- lem-3 (Ankyrin repeat and LEM domain-containing protein 1 homolog)
- drh-1 (Helicase ATP-binding domain-containing protein;RNA helicase)
- tofu-7 (K Homology domain-containing protein)
- gld-1 (Female germline-specific tumor suppressor gld-1)
- smg-9 (Nonsense-mediated mRNA decay factor SMG9)
- ncl-1 (B box-type domain-containing protein;B-box type zinc finger protein ncl-1;RING-type E3 ubiquitin transferase)
- dct-17 (CUB-like domain-containing protein)
- pab-1 (Polyadenylate-binding protein)
- gld-2 (Poly(A) RNA polymerase gld-2;polynucleotide adenylyltransferase)

Set: RNA processing (GO:0006396)
